# pr interval

Organism: Homo sapiens
Source: Harmonizome dataset GAD Gene-Disease Associations
Set type: disease
Association: gene-disease associations curated from genetic association studies
Measurement: genetic association by data aggregation from genome-wide association and other genetic association studies

A PR interval is an electrocardiography measurement which measures from the beginning of the P wave to the beginning of the QRS complex in the heart's electrical cycle (Experimental Factor Ontology, EFO_0004462)

Genes (10):
- SOX5 (SRY-box transcription factor 5)
- TBX3 (T-box transcription factor 3)
- CAV2 (caveolin 2)
- WNT11 (Wnt family member 11)
- NKX2-5 (NK2 homeobox 5)
- MEIS1 (Meis homeobox 1)
- TBX5 (T-box transcription factor 5)
- SCN5A (sodium voltage-gated channel alpha subunit 5)
- SCN10A (sodium voltage-gated channel alpha subunit 10)
- CAV1 (caveolin 1)
